GO term: GDP binding
Species: Macaca mulatta
Database: Gene Ontology annotations
Description: Binding to GDP, guanosine 5'-diphosphate.
Identifier: GO:0019003
Parent terms: is a guanyl ribonucleotide binding; is a anion binding
Aspect: molecular function
Evidence codes: IBA biological aspect of ancestor; IEA electronic annotation

Genes annotated directly (1):
- RASEF (RAS and EF-hand domain containing): enables, IBA; IEA

Genes annotated directly: enables, IEA (44):
- ARF6 (ADP ribosylation factor 6)
- ARL2 (ADP ribosylation factor like GTPase 2)
- ARL3 (ARF like GTPase 3)
- DYNC1LI1 (dynein cytoplasmic 1 light intermediate chain 1)
- GEM (GTP binding protein overexpressed in skeletal muscle)
- GNAI3 (G protein subunit alpha i3)
- HRAS (HRas proto-oncogene, GTPase)
- MIEF1 (mitochondrial elongation factor 1)
- RAB10 (RAB10, member RAS oncogene family)
- RAB11B (RAB11B, member RAS oncogene family)
- RAB14 (RAB14, member RAS oncogene family)
- RAB17 (RAB17, member RAS oncogene family)
- RAB18 (RAB18, member RAS oncogene family)
- RAB21 (RAB21, member RAS oncogene family)
- RAB22A (RAB22A, member RAS oncogene family)
- RAB27B (RAB27B, member RAS oncogene family)
- RAB2A (RAB2A, member RAS oncogene family)
- RAB31 (RAB31, member RAS oncogene family)
- RAB35 (RAB35, member RAS oncogene family)
- RAB3B (RAB3B, member RAS oncogene family)
- RAB4A (RAB4A, member RAS oncogene family)
- RAB5A (RAB5A, member RAS oncogene family)
- RAB5B (RAB5B, member RAS oncogene family)
- RAB5C (RAB5C, member RAS oncogene family)
- RAB7A (RAB7A, member RAS oncogene family)
- RAB8A (RAB8A, member RAS oncogene family)
- RAB8B (RAB8B, member RAS oncogene family)
- RAB9A (RAB9A, member RAS oncogene family)
- RAB9B (RAB9B, member RAS oncogene family)
- RALA (RAS like proto-oncogene A)
- RALB (RAS like proto-oncogene B)
- RAP1B (RAP1B, member of RAS oncogene family)
- RAP2A (RAP2A, member of RAS oncogene family)
- RAP2B (RAP2B, member of RAS oncogene family)
- RAP2C (RAP2C, member of RAS oncogene family)
- RHEB (Ras homolog, mTORC1 binding)
- RHOT1 (ras homolog family member T1)
- RHOT2 (ras homolog family member T2)
- RRAGC (Ras related GTP binding C)
- RRAGD (Ras related GTP binding D)
- RRAS (RAS related)
- SRP54 (signal recognition particle 54)
- TRIM23 (tripartite motif containing 23)
- UCP2 (uncoupling protein 2)
